negative regulation of MHC class I biosynthetic process
Mus musculus, Gene Ontology annotations

Any process that stops, prevents, or reduces the frequency, rate or extent of the chemical reactions and pathways resulting in the formation of MHC class I.

Identifier: GO:0045344
Synonyms: down regulation of MHC class I biosynthetic process; down-regulation of MHC class I biosynthetic process; downregulation of MHC class I biosynthetic process; negative regulation of major histocompatibility complex class I biosynthesis; negative regulation of major histocompatibility complex class I biosynthetic process; negative regulation of MHC class I anabolism
Parent terms: is a negative regulation of macromolecule biosynthetic process; is a regulation of MHC class I biosynthetic process
Regulates: negatively regulates MHC class I biosynthetic process
Aspect: biological process
Evidence codes: IEA electronic annotation; ISO sequence orthology

Genes annotated directly (1):
- Taf7 (TATA-box binding protein associated factor 7): involved in, IEA; ISO
